Gene set: AIML(WBbt:0003983)
Species: Caenorhabditis elegans
Database: WormEnrichr library Anatomic Associations WormBase 2018
Set type: genes associated with an anatomical structure

Genes (29):
mod-5, snet-1, flp-10, ins-1, tax-6, top-1, poml-1, ceh-14, vab-2, mbr-1, zig-3, dop-5, mls-2, gcy-18, bas-1, cat-1, inx-19, eat-4, flp-22, pdf-1, lgc-53, cat-4, pdf-2, sox-2, dkf-2,
unc-86, tyra-3, coel-1, cam-1
